# pyrimidine- and adenosine-specific:sodium symporter activity (GO:0015389)

Organism: Mus musculus
Source: miEAA, GO Annotations indirect mature

microRNAs (21):
- mmu-miR-1195
- mmu-miR-1199-5p
- mmu-miR-1946a
- mmu-miR-297b-3p
- mmu-miR-298-5p
- mmu-miR-3089-5p
- mmu-miR-363-5p
- mmu-miR-466a-3p
- mmu-miR-466d-3p
- mmu-miR-466e-3p
- mmu-miR-466f-3p
- mmu-miR-466n-3p
- mmu-miR-467f
- mmu-miR-467g
- mmu-miR-5098
- mmu-miR-511-3p
- mmu-miR-5135
- mmu-miR-546
- mmu-miR-669m-3p
- mmu-miR-709
- mmu-miR-876-5p
